Organism: Gallus gallus
Source: Gene Ontology annotations
Aspect: biological process
Evidence codes: ISS sequence or structural similarity

Genes annotated directly (1):
- ST6GALNAC2 (ST6 N-acetylgalactosaminide alpha-2,6-sialyltransferase 2): involved in, ISS

GO term: protein sialylation
A protein modification process that results in the addition of a sialic acid unit to the end of an oligosaccharide chain in a glycoprotein.
Identifier: GO:1990743
Parent terms: is a protein modification process; is a sialylation
